# negative regulation of neutrophil chemotaxis (GO:0090024)

Organism: Mus musculus
Source: miEAA, GO Annotations mature

microRNAs (1):
- mmu-miR-223-3p
